Organism: Homo sapiens
Source: Harmonizome dataset GeneRIF Biological Term Annotations
Set type: biological term
Association: gene-biological term associations from literature-supported statements describing functions of genes
Measurement: association by literature curation

Genes (9):
CD163, CRP, CTF1, ENO2, F3, FCGR1A, LCN2, NPPB, S100B

Gene list: offpump
